Gene set: GOMF_LYSOPHOSPHOLIPASE_A1_ACTIVITY
Species: Homo sapiens
Database: MSigDB 2026.2.Hs, GO molecular function
Description: lysophospholipase A1 activity
Exact source: GO:0120558

Members (25):
ABHD12 ABHD12B ABHD4 ASPG ENPP2 GDE1 GDPD1 GDPD3 LGALS13 LIPC LYPLA1 LYPLA2 LYPLAL1 MGLL PLA1A PLA2G15 PLA2G4A PLA2G4B PLA2G4C PLA2G4F PLA2G6 PLB1 PNPLA6 PNPLA7 PNPLA8
